regulation of proteasomal protein catabolic process
Homo sapiens, Gene Ontology annotations

Any process that modulates the rate, frequency, or extent of the chemical reactions and pathways resulting in the breakdown of a protein or peptide by hydrolysis of its peptide bonds that is mediated by the proteasome.

Identifier: GO:0061136
Parent terms: is a regulation of protein catabolic process
Regulates: regulates proteasomal protein catabolic process
Child terms with annotated genes: regulation of proteasomal ubiquitin-dependent protein catabolic process (127); negative regulation of proteasomal protein catabolic process (57); positive regulation of proteasomal protein catabolic process (112); regulation of ERAD pathway (26)
Aspect: biological process
Evidence codes: IBA biological aspect of ancestor; IDA direct assay; IEA electronic annotation; IMP mutant phenotype; ISS sequence or structural similarity; NAS non-traceable author statement

Genes annotated directly (51):
- ADRM1 (ADRM1 26S proteasome ubiquitin receptor): involved in, NAS PMID:12032076
- APOE (apolipoprotein E): involved in, IMP PMID:28111074
- DNAAF4 (dynein axonemal assembly factor 4): involved in, IDA PMID:19423554
- GPX1 (glutathione peroxidase 1): involved in, IDA PMID:12751788
- NUDT15 (nudix hydrolase 15): involved in, IMP PMID:19419956
- PINK1 (PTEN induced kinase 1): involved in, NAS PMID:22078885
- PKD1 (polycystin 1, transient receptor potential channel interacting): acts upstream of or within, IDA PMID:23001567 | involved in, IEA
- PRKACA (protein kinase cAMP-activated catalytic subunit alpha): involved in, IDA PMID:17565987
- PSMA1 (proteasome 20S subunit alpha 1): involved in, NAS PMID:12032076; IDA PMID:35714770; NAS PMID:35714770; IEA
- PSMA2 (proteasome 20S subunit alpha 2): involved in, NAS PMID:12032076; IDA PMID:35714770; NAS PMID:35714770; IEA
- PSMA3 (proteasome 20S subunit alpha 3): involved in, NAS PMID:12032076; IDA PMID:35714770; NAS PMID:35714770; IEA
- PSMA4 (proteasome 20S subunit alpha 4): involved in, NAS PMID:12032076; IDA PMID:35714770; NAS PMID:35714770; IEA
- PSMA5 (proteasome 20S subunit alpha 5): involved in, NAS PMID:12032076; IDA PMID:35714770; NAS PMID:35714770; IEA
- PSMA6 (proteasome 20S subunit alpha 6): involved in, NAS PMID:12032076; IDA PMID:35714770; NAS PMID:35714770; IEA
- PSMA7 (proteasome 20S subunit alpha 7): involved in, NAS PMID:12032076; IDA PMID:35714770; NAS PMID:35714770; IEA
- PSMA8 (proteasome 20S subunit alpha 8): involved in, IEA
- PSMB1 (proteasome 20S subunit beta 1): involved in, NAS PMID:12032076; IDA PMID:35714770; NAS PMID:35714770
- PSMB2 (proteasome 20S subunit beta 2): involved in, NAS PMID:12032076; IDA PMID:35714770; NAS PMID:35714770
- PSMB3 (proteasome 20S subunit beta 3): involved in, NAS PMID:12032076; IDA PMID:35714770; NAS PMID:35714770
- PSMB4 (proteasome 20S subunit beta 4): involved in, NAS PMID:12032076; IDA PMID:35714770; NAS PMID:35714770
- PSMB5 (proteasome 20S subunit beta 5): involved in, NAS PMID:12032076; IDA PMID:35714770; NAS PMID:35714770
- PSMB6 (proteasome 20S subunit beta 6): involved in, NAS PMID:12032076; IDA PMID:35714770; NAS PMID:35714770
- PSMB7 (proteasome 20S subunit beta 7): involved in, NAS PMID:12032076; IDA PMID:35714770; NAS PMID:35714770
- PSMC1 (proteasome 26S subunit, ATPase 1): involved in, NAS PMID:12032076
- PSMC2 (proteasome 26S subunit, ATPase 2): involved in, NAS PMID:12032076
- PSMC3 (proteasome 26S subunit, ATPase 3): involved in, NAS PMID:12032076
- PSMC4 (proteasome 26S subunit, ATPase 4): involved in, NAS PMID:12032076
- PSMC5 (proteasome 26S subunit, ATPase 5): involved in, NAS PMID:12032076
- PSMC6 (proteasome 26S subunit, ATPase 6): involved in, NAS PMID:12032076
- PSMD1 (proteasome 26S subunit, non-ATPase 1): involved in, NAS PMID:12032076
- PSMD11 (proteasome 26S subunit, non-ATPase 11): involved in, NAS PMID:12032076
- PSMD12 (proteasome 26S subunit, non-ATPase 12): involved in, NAS PMID:12032076
- PSMD13 (proteasome 26S subunit, non-ATPase 13): involved in, NAS PMID:12032076
- PSMD14 (proteasome 26S subunit, non-ATPase 14): involved in, NAS PMID:12032076; IMP PMID:18162577
- PSMD2 (proteasome 26S subunit ubiquitin receptor, non-ATPase 2): involved in, NAS PMID:12032076
- PSMD3 (proteasome 26S subunit, non-ATPase 3): involved in, NAS PMID:12032076
- PSMD4 (proteasome 26S subunit ubiquitin receptor, non-ATPase 4): involved in, NAS PMID:12032076
- PSMD6 (proteasome 26S subunit, non-ATPase 6): involved in, NAS PMID:12032076
- PSMD7 (proteasome 26S subunit, non-ATPase 7): involved in, NAS PMID:12032076
- PSMD8 (proteasome 26S subunit, non-ATPase 8): involved in, NAS PMID:12032076
- PSME1 (proteasome activator subunit 1): involved in, NAS PMID:12032076; IDA PMID:35714770; NAS PMID:35714770; IBA
- PSME2 (proteasome activator subunit 2): involved in, NAS PMID:12032076; IDA PMID:35714770; NAS PMID:35714770; IBA
- PSME3 (proteasome activator subunit 3): involved in, NAS PMID:12032076; IDA PMID:18309296; IDA PMID:35714770; NAS PMID:35714770; 1 more
- RHBDF1 (rhomboid 5 homolog 1): involved in, IDA PMID:21439629
- SEM1 (SEM1 26S proteasome subunit): involved in, NAS PMID:12032076
- TMF1 (TATA element modulatory factor 1): involved in, ISS; IEA
- UBB (ubiquitin B): acts upstream of or within, IDA PMID:17571083
- UBQLN3 (ubiquilin 3): involved in, IEA
- UBQLN4 (ubiquilin 4): involved in, IEA
- UCHL5 (ubiquitin C-terminal hydrolase L5): involved in, IMP PMID:18162577
- USP14 (ubiquitin specific peptidase 14): involved in, IMP PMID:18162577

Complexes and other annotated entities (6):
- 19S-20S-PA28-alphabeta hybrid proteasome complex: involved in, NAS PMID:12032076
- 19S-20S-PA28-gamma hybrid proteasome complex: involved in, NAS PMID:12032076
- PA28-alphabeta double-capped 20S proteasome complex: involved in, NAS PMID:35714770
- PA28-alphabeta single-capped 20S proteasome complex: involved in, IDA PMID:35714770
- PA28-gamma double-capped 20S proteasome complex: involved in, NAS PMID:35714770
- PA28-gamma single-capped 20S proteasome complex: involved in, IDA PMID:35714770

Further genes annotated to more specific terms (169):
AKT1, ALAD, AQP11, ARAF, ARHGAP5-AS1, ATXN3, ATXN3L, AXIN1, AXIN2, BAG2, BAG5, BAG6, BBS7, BCAP31, CAMLG, CAV1, CBFA2T3, CBX4, CCAR2, CCDC6, CDC20, CDC20B, CDK2, CEBPA, CLU,
COMMD1, COP1, CSNK1A1, CSNK1D, CSNK1E, CSNK2A1, CSNK2A2, CSNK2B, DAB2, DAB2IP, DDA1, DDRGK1, DESI1, DET1, DNAJB2, DVL1, ECSCR, EIF3H, ELOB, F8A1, FBXO32, FBXW7, FBXW8, FHIT, FMR1,
FOXF2, FZR1, GABARAP, GABARAPL2, GIPC1, GLMN, GNA12, GSK3A, GSK3B, HAMP, HECTD1, HERPUD1, HFE, Homo sapiens (human) novel transcript, sense intronic to HMGA2, HSP90AB1, HSPA1A, HSPA1B, HSPBP1, KAT2A, KCNE2, KEAP1, KLHL40, LAMP3, LRRK2, MAP1A,
MAPK9, MARCHF7, MDM2, MIR128-1, MTOR, N4BP1, NEURL3, NFE2L2, NKD2, NOP53, NUB1, NUPR1, OGT, OPHN1, OSBPL7, PABIR1, PABIR2, PABIR3, PANO1, PAQR3, PARK7, PHF20L1, PIAS1, PLK1, PLK3,
PPEF1, PRICKLE1, PRKCG, PRKN, PSEN1, PSMD10, PSME3IP1, PSMF1, RACK1, RAD23A, RAD23B, RBX1, RCHY1, RFPL1, RNF180, RNF185, RNFT1, RNFT2, RPL11, RYBP, SET, SGTA, SH3RF2, SIK2, SIRT1,
SIRT2, SIRT6, SMAD7, SOCS4, SOCS5, STK33, STUB1, STYX, SUMO1, SUMO2, SVIP, TAF1, TAF9, TF, TLK2, TMEM259, TMTC3, TMX1, TREM2, TRIB1, TRIB2, TRIB3, TRIM39, TTC36, UBQLN1,
UBQLN2, UBXN1, UBXN2A, UFL1, USP13, USP19, USP25, USP26, USP38, USP5, USP7, USP9X, VCP, WAC, XBP1, XPO1, ZER1, ZNF418, ZYG11B
